Transcription factor: ZNF808 (zinc finger protein 808)
Species: Homo sapiens
Database: ChEA3 tissue library, skin
Content: genes co-expressed with the factor in samples of this tissue

Co-expressed genes (300):
RIF1, CTD-2230M5.1, LSP1P1, RP11-139F4.2, AC010492.5, MPV17L, BRWD1, RP11-123C21.1, RPL23AP34, ZBTB37, ZNF814, SMG1P6, XRN1, SMAD2, SMG1, PCM1, KMT2C, TRIM60P18, TAOK1, TIGD1, CTD-2554C21.2, SETX, NKTR, COX6CP3, SMG1P1,
TAS2R31, ASH1L, SCAF11, ZNF141, AGO3, TSPYL6, ZNF562, ANKRD36, CEP192, PTPN4, MGA, SMG1P3, HERC1, UBR5, AFG2A, AKAP13, RP11-484L7.2, RP1-191J18.65, RALGAPA1, INO80D, UTRN, SERPINA10, CEP350, MACF1, CENPC,
B4GALNT2, SMCHD1, VCPIP1, PIKFYVE, HELB, GPATCH2L, BLTP1, PPIP5K2, MRPL2P1, CTD-2027I19.2, BAZ2B, RICTOR, DENND4C, NOTCH2NLA, VPS13C, LRBA, HELZ, FRYL, AKAP9, ZNF121, CCDC88A, ZNF506, RNF125, UBN2, MON2,
DMTF1, UBE2V1P8, CYB5R4, BIRC6, JMJD1C, ELMO1, LNPEP, ITPR2, KCNB1, ATM, KMT2A, RESF1, PKN2, STARD9, MTMR9, SPG11, TEX9, ATF7IP, ZNF644, ZNF460, TNRC6B, ANKRD12, N4BP2, ELK4, PPARGC1B,
MDN1, N4BP2L2, ZNF736, PUS7L, AVL9, ANKRD36B, KANSL1L, PHIP, SYNE2, MDM4, LHFPL5, ZNF519, USP8, CHD1, MTCO2P15, ZYG11B, ZNF43, PRR14L, ARID1B, MYCBP2, NBPF19, ZNF197, ZNF776, RC3H1, CFLAR,
ZNF250, RABGAP1L, GOLGA2P5, ZNF107, ABCA9, THADA, RP11-56B16.1, REL, ZC3H6, TRPM7, NPIPB4, ACOT11, ATP5PDP4, CDC14A, ZNF587, MTR, BPTF, ACADSB, CRYBG3, TAS2R20, TPP2, NAIP, VPS13A, ENTPD1, ACAP2,
STK17B, SPN, ANKHD1, SLC35A3, ARFGEF1, ANKRD44, RANBP2, ICE2, ZNF8, NCOR1, CCDC186, TET2, PIRT, ACP4, RAPGEF6, AP3B2, HAPSTR1, ZNF442, ZNF638, WDFY3, SLC60A2, RUFY3, ALPK1, ATAD2B, AC024560.3,
CPN2, PHC3, DGKH, VPS13D, CLASP2, ZNF850, ZNF788P, ATF7IP2, SHPRH, ZNF431, ERVW-1, BRCA2, CLEC2D, C4BPB, HLA-DQA1, C2CD3, CCDC125, CCDC30, RP11-453D16.2, ZNF525, NUFIP2, CTD-2311M21.2, BRAF, ZNF280D, ANGEL2,
SFXN2, KLHL6, RGPD5, PHF3, SSH2, ZNF765, USP15, ALG11, GADL1, GRK3, RBM17P4, AKAP11, RP11-627K11.3, AC004837.3, PLCG2, MYO9A, ELF2, SPPL2A, SLC2A5, NPAT, MRE11, SECISBP2, RP1-69E11.3, BTAF1, ZNF670-ZNF695,
STK4, ZNF470, FGF13, ZNF101, MED13, ZNF207, PCF11, CRLF3, WDR7, ZNF891, TXLNGY, MKLN1, ACSM2A, BDP1, ZNF714, PARP8, DPPA3P1, RP11-1023L17.1, ZNF91, C12orf76, BOD1L1, MARCHF1, ZNF417, USF3, RAP1BP2,
UNC80, SFMBT2, PIK3C3, DDX6, CHD9, DMXL1, CNTRL, ZNF471, CAPS2, CACNB4, SBF2, NRDE2, SYAP1, CHD2, ZNF626, GALR1, DOCK8, RP11-762H8.2, ABCA6, DDHD1, INTS2, POU5F2, HECTD1, CYTH4, ZNF264,
TCAF2, CCDC141, ALG10B, SCLT1, PIK3C2A, ARHGEF12, SDHDP2, MYO1F, DYRK1A, IKZF3, IGFL4, RP11-730B22.1, PDE6A, GAPVD1, MAP3K2, CPSF2, RP11-124G5.2, GIGYF2, ZNG1A, MBD5, CTA-150C2.20, ZNF551, ASPA, SF3B1, FNTA
